GO0016358 dendrite development
Rattus norvegicus, miEAA, miRWalk GO mature

microRNAs (6):
- rno-let-7d-5p
- rno-miR-26a-5p
- rno-miR-376b-5p
- rno-miR-124-3p
- rno-miR-132-3p
- rno-miR-134-5p
